Phenotype: alkylation damage repair intermediates absent
Species: Schizosaccharomyces pombe
Database: PomBase single-locus phenotype annotations
Description: A cell phenotype in which DNA molecules corresponding to alkylation damage repair intermediates are absent from the cell during DNA replication.
Identifier: FYPO:0006438
Synonyms: alkylation damage repair intermediates absent during vegetative growth
Parent terms: is a abnormal vegetative cell phenotype

Genes whose perturbation gives this phenotype (3):
- pol1 (DNA-directed DNA polymerase alpha catalytic subunit POL1): swi7-1 (amino_acid_mutation, Not assayed or wild type, gel electrophoresis) PMID:23071723
- rad2 (FEN-1 endonuclease Rad2): rad2delta (deletion, gel electrophoresis) PMID:23071723
- swi1 (replication fork protection complex subunit Swi1): swi1-111 (unknown, Not assayed or wild type, gel electrophoresis) PMID:23071723
